Organism: Homo sapiens
Source: HumanCyc, ConsensusPathDB

Genes (2):
GFUS, GMDS

Pathway: GDP-L-fucose biosynthesis I (from GDP-D-mannose)
